# cuticle

Organism: Caenorhabditis elegans
Source: WormBase anatomy annotations

a rigid external coating which is secreted by the hypodermis, seam and some transitional epithelial cells which covers the outer body, the major openings  into the body cavity from the exterior, and two large sensory bristles, the male spicules.  The cuticle of the spicules, the hook,  and of some portions of the spicule channels is especially rigid and is probably sclerotized.  Similar sclerotic features are occasionally noted in the ventral surface of the male tail fan.

Genes expressed here (21):
- noah-1 (uncharacterized protein): WBPaper00065319
- abu-14 (Activated in Blocked Unfolded protein response): WBPaper00045960
- lon-3 (Cuticle collagen lon-3): WBPaper00005680
- cut-1 (Cuticlin-1): WBPaper00003242
- cln-3.1 (Battenin): partial, WBPaper00027030
- bli-2 (Nematode cuticle collagen N-terminal domain-containing protein): WBPaper00066195
- col-19 (Cuticle collagen 19): WBPaper00005747
- daf-6 (SSD domain-containing protein): partial, WBPaper00027104
- srap-1 (Apple domain-containing protein): WBPaper00042458
- rbc-1 (RAVE complex protein Rav1 C-terminal domain-containing protein): partial, WBPaper00027104
- nas-37 (Zinc metalloproteinase nas-37): WBPaper00024579
- col-120 (Nematode cuticle collagen N-terminal domain-containing protein): WBPaper00066347
- daf-42 (Mucin-5AC;Prion-like-(Q/N-rich)-domain-bearing protein;Proline-rich protein 36-like): WBPaper00065378
- srp-2 (Serpin domain-containing protein): WBPaper00006476
- mai-1 (ATPase inhibitor mai-1, mitochondrial): WBPaper00052941
- bli-1 (Cuticle collagen bli-1): WBPaper00066195
- mlt-8 (uncharacterized protein): WBPaper00062715
- dpy-7 (Cuticle collagen dpy-7): WBPaper00030802
- bli-6 (Nematode cuticle collagen N-terminal domain-containing protein): WBPaper00066195
- cpl-1 (Cathepsin L-like): WBPaper00005099
- cpz-1 (Cathepsin Z-1): WBPaper00004821

Genes expressed here: WBPaper00064648 (5):
fipr-4 idpa-3 idpb-3 idpc-1 nspb-12

Further genes annotated to more specific terms (3):
tes-1, dac-1, ptr-4

Identifier: WBbt:0005755
Parent terms: is a extracellular component; part of epithelial system
Child terms with annotated genes: cuticular ala (7)
